neurotransmitter transport
Macaca mulatta, Gene Ontology annotations

The directed movement of a neurotransmitter into, out of or within a cell, or between cells, by means of some agent such as a transporter or pore. Neurotransmitters are any chemical substance that is capable of transmitting (or inhibiting the transmission of) a nerve impulse from a neuron to another cell.

Identifier: GO:0006836
Parent terms: is a transport
Child terms with annotated genes: neurotransmitter uptake (18); neurotransmitter secretion (54); neurotransmitter loading into synaptic vesicle (7)
Aspect: biological process
Evidence codes: IEA electronic annotation

Genes annotated directly: involved in, IEA (30):
- CPLX1 (complexin 1)
- CPLX2 (complexin 2)
- CPLX3 (complexin 3)
- CPLX4 (complexin 4)
- SLC17A6 (solute carrier family 17 member 6)
- SLC17A7 (solute carrier family 17 member 7)
- SLC17A8 (solute carrier family 17 member 8)
- SLC18A1 (solute carrier family 18 member A1)
- SLC18A2 (solute carrier family 18 member A2)
- SLC18A3 (solute carrier family 18 member A3)
- SLC1A1 (solute carrier family 1 member 1)
- SLC1A2 (solute carrier family 1 member 2)
- SLC1A3 (solute carrier family 1 member 3)
- SLC1A6 (solute carrier family 1 member 6)
- SLC22A1 (solute carrier family 22 member 1)
- SLC22A2 (solute carrier family 22 member 2)
- SLC22A3 (solute carrier family 22 member 3)
- SLC28A2 (solute carrier family 28 member 2)
- SLC29A2 (solute carrier family 29 member 2)
- SLC29A4 (solute carrier family 29 member 4)
- SLC6A1 (solute carrier family 6 member 1)
- SLC6A11 (solute carrier family 6 member 11)
- SLC6A12 (solute carrier family 6 member 12)
- SLC6A13 (solute carrier family 6 member 13)
- SLC6A2 (solute carrier family 6 member 2)
- SLC6A3 (solute carrier family 6 member 3)
- SLC6A4 (solute carrier family 6 member 4)
- SLC6A6 (solute carrier family 6 member 6)
- SLC6A8 (solute carrier family 6 member 8)
- SLC6A9 (solute carrier family 6 member 9)

Further genes annotated to more specific terms (55):
BEST1, CADPS, CADPS2, DOC2A, DOC2B, DOC2G, EFR3A, LIN7A, LIN7B, NAPA, OTOF, PDZD11, PPFIA3, PRRT2, RAB3A, RIMS1, RIMS2, RIMS3, RPH3A, RPH3AL, SLC17A5, SLC18B1, SLC1A7, SLC32A1, SNAP23,
SNAP25, SNAP29, SNAP47, SNAPIN, SNCA, STX11, STX19, STX1A, STX1B, STX2, STXBP1, STXBP2, STXBP3, SV2A, SYN1, SYN2, SYN3, SYT1, SYT11, SYT13, SYT2, SYT4, SYT5, SYT7, SYT8,
SYT9, UNC13A, UNC13B, UNC13C, VAMP2
